PDYN (Homo sapiens): relations recorded in curated interaction databases

PDYN interacts with ACAD11 (IntAct/BioGRID) [PMID 26186194, 28514442, 33961781]; ACE2 (IntAct) [PMID 33774672]; APBB1IP (BIND) [PMID 15469846]; APP (BioGRID) [PMID 21832049]; ARAF (BIND) [PMID 12620389]; GAPDHS (BioGRID) [PMID 33961781]; GNPTAB (BioGRID) [PMID 26186194]; GNPTG (BioGRID) [PMID 26186194]; HARS2 (BioGRID) [PMID 33961781]; LCN1 (IntAct/BioGRID) [PMID 26186194, 28514442, 33961781]; NRDC (HPRD) [PMID 12590613]; PENK (BioGRID) [PMID 26186194, 33961781]; RAF1 (BIND) [PMID 15705808]; RALGDS (BIND) [PMID 9516482]; S100A10 (BioGRID) [PMID 26186194]; TIMM13 (IntAct/BioGRID) [PMID 26186194, 28514442, 33961781]; TIMM8A (BioGRID) [PMID 33961781]; TIMM8B (IntAct/BioGRID) [PMID 26186194, 28514442, 33961781].